polyradiculopathy
Homo sapiens, Harmonizome dataset DISEASES Text-mining Gene-Disease Association Evidence Scores

Set type: disease
Association: gene-disease associations from automated text-mining of biomedical literature
Measurement: association by text-mining

Genes (92):
- COL6A1 (collagen type VI alpha 1 chain)
- LSR (lipolysis stimulated lipoprotein receptor)
- BMP2 (bone morphogenetic protein 2)
- KLK8 (kallikrein related peptidase 8)
- TMTC1 (transmembrane O-mannosyltransferase targeting cadherins 1)
- HSF4 (heat shock transcription factor 4)
- AVPR2 (arginine vasopressin receptor 2)
- PARP14 (poly(ADP-ribose) polymerase family member 14)
- IVD (isovaleryl-CoA dehydrogenase)
- CAPN15 (calpain 15)
- PSMD13 (proteasome 26S subunit, non-ATPase 13)
- CD6 (CD6 molecule)
- VASN (vasorin)
- CST7 (cystatin F)
- HFM1 (helicase for meiosis 1)
- TNF (tumor necrosis factor)
- CYREN (cell cycle regulator of NHEJ)
- NOTCH1 (notch receptor 1)
- PDLIM2 (PDZ and LIM domain 2)
- IL1B (interleukin 1 beta)
- REXO2 (RNA exonuclease 2)
- PLA2G1B (phospholipase A2 group IB)
- TSKU (tsukushi, small leucine rich proteoglycan)
- ACAN (aggrecan)
- EPM2A (EPM2A glucan phosphatase, laforin)
- TAC1 (tachykinin precursor 1)
- GRM6 (glutamate metabotropic receptor 6)
- BIN3 (bridging integrator 3)
- RICTOR (RPTOR independent companion of MTOR complex 2)
- ARHGEF1 (Rho guanine nucleotide exchange factor 1)
- CCL23 (C-C motif chemokine ligand 23)
- IHH (Indian hedgehog signaling molecule)
- UBE2K (ubiquitin conjugating enzyme E2 K)
- BMP3 (bone morphogenetic protein 3)
- CD4 (CD4 molecule)
- CCNA2 (cyclin A2)
- FBXW2 (F-box and WD repeat domain containing 2)
- ATF3 (activating transcription factor 3)
- GCH1 (GTP cyclohydrolase 1)
- ZC3H12D (zinc finger CCCH-type containing 12D)
- TNFRSF1B (TNF receptor superfamily member 1B)
- TBX1 (T-box transcription factor 1)
- PGRMC1 (progesterone receptor membrane component 1)
- IL1RN (interleukin 1 receptor antagonist)
- IRX2-DT (IRX2 divergent transcript)
- TAF8 (TATA-box binding protein associated factor 8)
- GRM4 (glutamate metabotropic receptor 4)
- SLC1A2 (solute carrier family 1 member 2)
- RFX1 (regulatory factor X1)
- IL6 (interleukin 6)
- AIF1 (allograft inflammatory factor 1)
- DCD (dermcidin)
- PPARGC1B (PPARG coactivator 1 beta)
- RBFOX3 (RNA binding fox-1 homolog 3)
- SNRPD1 (small nuclear ribonucleoprotein D1 polypeptide)
- NGF (nerve growth factor)
- GFAP (glial fibrillary acidic protein)
- LRBA (LPS responsive beige-like anchor protein)
- KLHL27 (kelch like family member 27)
- NDUFS2 (NADH:ubiquinone oxidoreductase core subunit S2)
- HHAT (hedgehog acyltransferase)
- SERPINA2 (serpin family A member 2 (gene/pseudogene))
- CEBPD (CCAAT enhancer binding protein delta)
- HTN3 (histatin 3)
- MMP3 (matrix metallopeptidase 3)
- MATK (megakaryocyte-associated tyrosine kinase)
- EDA (ectodysplasin A)
- SACS (sacsin molecular chaperone)
- AKT3 (AKT serine/threonine kinase 3)
- CNOT2 (CCR4-NOT transcription complex subunit 2)
- IFT122 (intraflagellar transport 122)
- NPS (neuropeptide S)
- F8 (coagulation factor VIII)
- ECE1 (endothelin converting enzyme 1)
- IL1A (interleukin 1 alpha)
- KNTC1 (kinetochore associated 1)
- BDNF (brain derived neurotrophic factor)
- TTR (transthyretin)
- PENK (proenkephalin)
- PTGS2 (prostaglandin-endoperoxide synthase 2)
- NF1 (neurofibromin 1)
- ANKRD11 (ankyrin repeat domain 11)
- TOP3A (DNA topoisomerase III alpha)
- SPG7 (SPG7 matrix AAA peptidase subunit, paraplegin)
- GRM1 (glutamate metabotropic receptor 1)
- ADO (2-aminoethanethiol dioxygenase)
- C1orf167 (chromosome 1 open reading frame 167)
- GAP43 (growth associated protein 43)
- LAX1 (lymphocyte transmembrane adaptor 1)
- LY96 (lymphocyte antigen 96)
- DAXX (death domain associated protein)
- NPC1 (NPC intracellular cholesterol transporter 1)
